Gene list: quaternary ammonium group binding
Species: Homo sapiens
Database: Harmonizome dataset GO Molecular Function Annotations 2015
Description: Interacting selectively and non-covalently with a quaternary ammonium group, including glycine betaine, choline, carnitine and proline. A quaternary ammonium group is any compound that can be regarded as derived from ammonium hydroxide or an ammonium salt by replacement of all four hydrogen atoms of the NH4+ ion by organic groups. (Gene Ontology, GO_0050997)
Link: http://amigo.geneontology.org/amigo/term/GO:0050997
Set type: molecular function

Genes (29):
- ACHE (acetylcholinesterase (Yt blood group))
- ACP3 (acid phosphatase 3)
- APOA1 (apolipoprotein A1)
- APOA2 (apolipoprotein A2)
- APOA5 (apolipoprotein A5)
- APOC1 (apolipoprotein C1)
- BCHE (butyrylcholinesterase)
- CETP (cholesteryl ester transfer protein)
- CHKA (choline kinase alpha)
- CHMP2A (charged multivesicular body protein 2A)
- CHRM3 (cholinergic receptor muscarinic 3)
- CHRNA1 (cholinergic receptor nicotinic alpha 1 subunit)
- CHRNA2 (cholinergic receptor nicotinic alpha 2 subunit)
- CHRNA3 (cholinergic receptor nicotinic alpha 3 subunit)
- CHRNA4 (cholinergic receptor nicotinic alpha 4 subunit)
- CHRNB1 (cholinergic receptor nicotinic beta 1 subunit)
- CHRNB2 (cholinergic receptor nicotinic beta 2 subunit)
- CHRNB3 (cholinergic receptor nicotinic beta 3 subunit)
- CHRND (cholinergic receptor nicotinic delta subunit)
- CRP (C-reactive protein)
- ESYT2 (extended synaptotagmin 2)
- GPR119 (G protein-coupled receptor 119)
- GPR12 (G protein-coupled receptor 12)
- JCHAIN (joining chain of multimeric IgA and IgM)
- NF1 (neurofibromin 1)
- PCTP (phosphatidylcholine transfer protein)
- SERPINA5 (serpin family A member 5)
- SESTD1 (SEC14 and spectrin domain containing 1)
- SLC5A7 (solute carrier family 5 member 7)
